# TRAPPIII protein complex

Organism: Danio rerio
Source: Gene Ontology annotations
Aspect: cellular component
Evidence codes: IBA biological aspect of ancestor

A complex that functions in anterograde transport at the Golgi and also regulates autophagy. In yeast it includes at least the following subunits: Bet3 (as homodimer), Bet5, Trs20, Trs23, Trs31, Trs33, Trs85. TRAPPIII may include further, as yet undescribed, proteins.

Genes annotated directly (1):
- trappc13 (trafficking protein particle complex subunit 13): part of, IBA

Identifier: GO:1990072
Parent terms: is a TRAPP complex; part of Golgi apparatus
